Disease: microvascular complications of diabetes, susceptibility to, 6
Species: Homo sapiens
Database: GenCC gene-disease validity submissions
Identifier: MONDO:0012970

Genes (1):
- SOD2 (superoxide dismutase 2): limited (autosomal dominant, PanelApp Australia) PMID:31494578
